Gene set: tkis
Species: Homo sapiens
Database: Harmonizome dataset GeneRIF Biological Term Annotations
Set type: biological term
Association: gene-biological term associations from literature-supported statements describing functions of genes
Measurement: association by literature curation

Genes (10):
ABL1, BCL2L11, EGFR, FGFR2, FGFR3, IGF1, PIK3CA, PTEN, PTK2, TOP1
